Organism: Xenopus laevis
Source: Gene Ontology annotations
Aspect: biological process
Evidence codes: IEA electronic annotation

Genes annotated directly: acts upstream of or within, IEA (4):
p3h1.L, p3h2.L, p3h2.S, p3h3.S

Further genes annotated to more specific terms (1):
mmp13l.L

GO term: collagen metabolic process
The chemical reactions and pathways involving collagen, any of a group of fibrous proteins of very high tensile strength that form the main component of connective tissue in animals. Collagen is highly enriched in glycine (some regions are 33% glycine) and proline, occurring predominantly as 3-hydroxyproline (about 20%).
Identifier: GO:0032963
Synonyms: collagen metabolism
Parent terms: is a metabolic process
Child terms with annotated genes: collagen catabolic process (1)
